Rizatriptan benzoate
Homo sapiens, DSigDB

Evidence: approved drug, PubChem bioassay activity

Targets (2):
- HTR1B (5-hydroxytryptamine receptor 1B)
- HTR1D (5-hydroxytryptamine receptor 1D)
